anaphase-promoting complex
Homo sapiens, Harmonizome dataset COMPARTMENTS Text-mining Protein Localization Evidence Scores

A ubiquitin ligase complex that degrades mitotic cyclins and anaphase inhibitory protein, thereby triggering sister chromatid separation and exit from mitosis. Substrate recognition by APC occurs through degradation signals, the most common of which is termed the Dbox degradation motif, originally discovered in cyclin B. (Gene Ontology, GO_0005680)

Set type: cellular component
Association: protein-cellular component associations from automated text-mining of biomedical literature
Measurement: association by text-mining

Genes (192):
CDC20, PTTG1, CDC27, FBXO5, FZR1, ANAPC11, CCNB1, BUB1B, CDC16, PRKN, FBXO43, ANAPC5, CDC23, ESPL1, BUB3, CDK1, ANAPC10, PLK1, ANAPC4, SKP1, SKP2, UBE2S, UBE2K, CDC14A, BUB1,
CUL1, GMNN, MAD2L2, UBE2H, CDC26, ANAPC13, UBE2D2, PFKFB3, WEE1, UBE2C, USP44, CDK2, AURKB, CUEDC2, ANAPC2, CDC34, EVI5, CDC6, ANAPC7, PTPA, RASSF1, ANAPC16, FBXW7, TRIM39-RPP21, PLK2,
SGO1, UBE2E3, CENPE, UBE2D4, TRIM39, USP37, CDC25C, UBE2E1, UBE2A, CDCA5, RAE1, UBE2T, USE1, RNF31, UBE2L3, CKAP2L, CDT1, DNAI7, SMURF2, FBXO4, HECTD3, UBE2I, CDCA3, FBXW8, CCAR1,
MAD2L1BP, TRIP13, NUP98, ANAPC1, TP53, UBE3A, CDKN1B, UBA1, TK1, KLHL3, SPRTN, CCNA2, MIIP, SPATC1, PSMD6, TRIM69, HOXC10, CHFR, UBE2G2, TPR, PIMREG, MAD2L1, UBE2E2, ID2, CDC25A,
MASTL, CDKN1A, UBE3C, NKX6-1, GRWD1, AURKA, USP13, GABRE, KIF18A, USP39, CHEK1, MIS12, FBXW5, COPS3, CDC25B, PLCZ1, DTYMK, MOAP1, BIRC6, MPEG1, BRSK2, DBF4, MAK, WEE2, PRCC,
POLR2L, UBE2N, DLGAP5, E2F7, TUBGCP3, MDC1, RAD18, INVS, PDCD2, SELENOI, AURKAIP1, KIFC1, CKAP2, CDC5L, NEUROD2, PSMD3, MCPH1, PHF8, PPFIA3, HOXD10, FAN1, METTL13, RPS6KA2, HELZ, GLS,
FLI1, RNF6, IL17RC, PPP1R10, RAD21, LUZP6, SSU72, CCNE1, CLTA, PPFIA1, PSMD11, CCNB2, GTSE1, SMC3, TRRAP, TACC3, MKLN1, ID1, NINL, FOXG1, ATR, MCM2, NEDD4, SMAD3, CENPA,
NPHP3, SLC39A2, TAX1BP1, KIF4A, SKA3, MAST4, MCM7, CYCS, ZW10, NDC80, BRD7, LINGO1, MDM2, UBE2B, CUL7, NEK2, EYA1
